# positive regulation of cell-substrate adhesion

Organism: Macaca mulatta
Source: Gene Ontology annotations
Aspect: biological process
Evidence codes: IBA biological aspect of ancestor; IEA electronic annotation; ISS sequence or structural similarity

Any process that increases the frequency, rate or extent of cell-substrate adhesion. Cell-substrate adhesion is the attachment of a cell to the underlying substrate via adhesion molecules.

Genes annotated directly (1):
- PPM1F (protein phosphatase, Mg2+/Mn2+ dependent 1F): involved in, ISS

Genes annotated directly: involved in, IBA (8):
ECM2, CCDC80, FBLN2, VIT, COL26A1, RELL2, EMILIN1, EMID1

Genes annotated directly: involved in, IEA (4):
AGR2, ALOX15, JAK2, PDGFB

Further genes annotated to more specific terms (60):
PLEKHA2, STK4, MDK, SKAP1, TEK, FLNA, RREB1, FN1, MYOC, PTK2B, THY1, TESK1, CCL21, APOA1, KDR, NRP1, PTPRJ, CRKL, WNT4, EFEMP2, FERMT2, HRG, OLFM4, COL16A1, EPHA1,
JUP, GFUS, UTRN, CDC42, AIFM3, UNC13D, CDK6, VEGFA, FERMT1, GSK3B, P4HB, MYADM, CD36, CCL28, CIB1, CASS4, ILK, FUT1, CDH13, C1QBP, ABL1, CALR, TSC1, RIN2, NEDD9,
CD3E, PLPP3, TRIOBP, RAC3, CARMIL1, RRAS, ANKRD28, ROCK1, DOCK5, CRK

Identifier: GO:0010811
Parent terms: is a regulation of cell-substrate adhesion; is a positive regulation of cell adhesion
Regulates: positively regulates cell-substrate adhesion
Child terms with annotated genes: positive regulation of cell-matrix adhesion (36); positive regulation of substrate adhesion-dependent cell spreading (28); positive regulation of substrate-dependent cell migration, cell attachment to substrate (2)
